Gene set: ACPT
Species: Homo sapiens
Database: Harmonizome dataset DEPOD Substrates of Phosphatases
Description: acid phosphatase, testicular. Acid phosphatases are enzymes capable of hydrolyzing orthophosphoric acid esters in an acid medium. This gene is up-regulated by androgens and is down-regulated by estrogens in the prostate cancer cell line. This gene exhibits a lower level of expression in testicular cancer tissues than in normal tissues. The protein encoded by this gene has structural similarity to prostatic and lysosomal acid phosphatases. Alternatively spliced transcript variants have been described, but their biological validity has not been determined. [provided by RefSeq, Jul 2008] (NCBI Entrez Gene Database, 93650)
Link: http://www.koehn.embl.de/depod/showp.php?gene=ACPT
Set type: phosphatase
Association: substrate-phosphatase associations from curation of literature and protein informatics databases
Measurement: association by data aggregation

Genes (1):
ERBB4
